# perichromatin fibrils

Organism: Sus scrofa
Source: Gene Ontology annotations
Aspect: cellular component
Evidence codes: IEA electronic annotation

Structures of variable diameter visible in the nucleoplasm by electron microscopy, mainly observed near the border of condensed chromatin. The fibrils are enriched in RNA, and are believed to be sites of pre-mRNA splicing and polyadenylylation representing the in situ form of nascent transcripts.

Genes annotated directly: located in, IEA (4):
DHX9, NUFIP1, SMARCA4, TRIM24

Identifier: GO:0005726
Parent terms: is a cellular anatomical structure; part of nuclear chromosome; part of chromatin
